enamel mineralization (GO:0070166)
Mus musculus, miEAA, GO Annotations indirect mature

microRNAs (33):
- mmu-miR-362-3p
- mmu-miR-381-3p
- mmu-miR-27a-3p
- mmu-miR-329-3p
- mmu-miR-190a-5p
- mmu-miR-10b-5p
- mmu-miR-34b-5p
- mmu-miR-467e-5p
- mmu-miR-3064-3p
- mmu-miR-467b-5p
- mmu-miR-27a-5p
- mmu-miR-181b-5p
- mmu-miR-374c-5p
- mmu-miR-615-5p
- mmu-miR-539-3p
- mmu-miR-22-3p
- mmu-miR-218-5p
- mmu-miR-124-3p
- mmu-miR-466q
- mmu-miR-9-5p
- mmu-miR-340-5p
- mmu-miR-182-5p
- mmu-miR-712-5p
- mmu-miR-709
- mmu-miR-130b-3p
- mmu-miR-10a-5p
- mmu-miR-29b-2-5p
- mmu-miR-466i-3p
- mmu-miR-129-5p
- mmu-let-7b-5p
- mmu-miR-684
- mmu-miR-467h
- mmu-miR-181a-5p
